# imaginal disc-derived female genitalia development

Organism: Drosophila melanogaster
Source: Gene Ontology annotations
Aspect: biological process
Evidence codes: IGI genetic interaction; IMP mutant phenotype

The process whose specific outcome is the progression of the female genitalia over time, from formation as part of the genital disc to the mature structure. An example of this is found in Drosophila melanogaster.

Genes annotated directly (3):
- dsx (doublesex): involved in, IGI with tra2 PMID:11245569; IMP PMID:21343364
- Abd-B (Abdominal B): involved in, IMP PMID:16971094
- lz (lozenge): involved in, IMP PMID:21343364

Further genes annotated to more specific terms (4):
otk2, otk, slpr, ix

Identifier: GO:0007486
Parent terms: is a imaginal disc-derived genitalia development; is a female genitalia development
Child terms with annotated genes: imaginal disc-derived female genitalia morphogenesis (4)
